ZFP1 (Homo sapiens): relations recorded in curated interaction databases

ZFP1 interacts with AKR1C2 (IntAct/BioGRID) [PMID 26186194, 28514442, 33961781]; CARD10 (IntAct/BioGRID) [PMID 32296183]; CAVIN1 (IntAct/BioGRID) [PMID 32296183]; CBX1 (BioGRID) [PMID 35271311]; CBX3 (BioGRID) [PMID 34079125]; CBX5 (IntAct/BioGRID) [PMID 20562864]; CCDC125 (IntAct/BioGRID) [PMID 32296183]; CCDC136 (BioGRID) [PMID 32296183]; CEP19 (IntAct/BioGRID) [PMID 32296183]; CEP70 (IntAct/BioGRID) [PMID 32296183]; CIB3 (IntAct/BioGRID) [PMID 32296183]; CRLF3 (IntAct/BioGRID) [PMID 32296183]; CUL3 (BioGRID) [PMID 35563538]; DRG1 (BioGRID) [PMID 35271311]; EMD (IntAct/BioGRID) [PMID 32296183]; GATD1 (BioGRID) [PMID 33961781]; GOLGA6L9 (IntAct/BioGRID) [PMID 32296183]; H3-3A (BioGRID) [PMID 36089195]; H3-3B (BioGRID) [PMID 36089195]; H3C1 (BioGRID) [PMID 36089195]; H3C10 (BioGRID) [PMID 36089195]; H3C11 (BioGRID) [PMID 36089195]; H3C12 (BioGRID) [PMID 36089195]; H3C2 (BioGRID) [PMID 36089195]; H3C3 (BioGRID) [PMID 36089195].
ZFP1 interacts with H3C4 (BioGRID) [PMID 36089195]; H3C6 (BioGRID) [PMID 36089195]; H3C7 (BioGRID) [PMID 36089195]; H3C8 (BioGRID) [PMID 36089195]; HAP1 (IntAct/BioGRID) [PMID 32296183]; HDAC2 (BioGRID) [PMID 21540836]; HIP1 (BioGRID) [PMID 33961781]; HOOK2 (IntAct/BioGRID) [PMID 32296183]; IMMT (IntAct/BioGRID) [PMID 30021884]; IPO8 (IntAct/BioGRID) [PMID 26496610, 35271311]; KRT31 (BioGRID) [PMID 33961781]; KRT40 (IntAct/BioGRID) [PMID 32296183]; LDOC1 (IntAct/BioGRID) [PMID 32296183]; MAP3K20 (IntAct/BioGRID) [PMID 32296183, 33961781]; MFAP1 (IntAct/BioGRID) [PMID 32296183]; MTUS2 (IntAct/BioGRID) [PMID 32296183]; NDEL1 (IntAct) [PMID 31413325]; NPAT (BioGRID) [PMID 33961781]; POU6F2 (IntAct/BioGRID) [PMID 32296183]; PTS (BioGRID) [PMID 33961781]; SERTAD4 (IntAct/BioGRID) [PMID 26186194, 28514442, 33961781]; SESN3 (IntAct/BioGRID) [PMID 26186194, 28514442, 33961781]; TBC1D1 (IntAct/BioGRID) [PMID 32296183]; TRIM28 (IntAct/BioGRID) [PMID 28514442, 31753913, 33961781, 35271311]; TRIM41 (IntAct/BioGRID) [PMID 32296183].
ZFP1 interacts with TSPYL2 (IntAct/BioGRID) [PMID 32296183]; WASHC3 (IntAct/BioGRID) [PMID 28514442, 33961781]; ZNF250 (IntAct/BioGRID) [PMID 32296183].